Organism: Homo sapiens
Source: Enrichr library lncHUB lncRNA Co-Expression
Set type: genes whose expression correlates most with the named gene across public RNA-seq samples
Resource: https://amp.pharm.mssm.edu/lnchub/

Genes (100):
INHBC, SERPINC1, OTC, C4BPB, ITIH3, CYP4F2, F11, F7, APOH, PLA2G12B, CFHR1, IL27, APOC2, F10, HPX, TF, MLXIPL, FTCD, SERPINA4, MST1, ADH6, F12, ACOT12, SMLR1, ABCC6,
SLC10A1, SLCO1B1, MASP2, KLKB1, C8A, ITIH4, RGN, PON1, TFR2, A1CF, F13B, MTTP, C6, AMBP, ASGR1, DAO, C8B, ARG1, UPB1, C8G, THPO, SLC2A2, ABCG8, SARDH, RDH16,
PXMP2, AFM, PAH, LPA, HAO1, ANGPTL3, ADH1A, PLGLB2, CDO1, SLC38A3, AGXT, GLYCTK, PROZ, HAAO, ABCG5, SERPIND1, SLC27A5, APOC4-APOC2, ASGR2, NR1I3, RBP4, ITIH1, GC, SLC38A4, GYS2,
RTP3, CA5A, PLGLB1, SERPINA10, ANG, F9, ADH4, APOC3, ALB, GCKR, A1BG, PROC, UGT2B10, LEAP2, F2, CFHR2, APOB, PIPOX, CPB2, PLG, HSD17B6, CPN2, APOA5, CYP8B1, MAT1A

Gene list: LINC00242
